# negative regulation of low-density lipoprotein particle receptor catabolic process

Organism: Rattus norvegicus
Source: Gene Ontology annotations
Aspect: biological process
Evidence codes: ISO sequence orthology

Any process that stops, prevents, or reduces the frequency, rate or extent of the chemical reactions and pathways resulting in the breakdown of low-density lipoprotein receptors.

Genes annotated directly (3):
- Anxa2 (annexin A2): involved in, ISO
- Furin (furin (paired basic amino acid cleaving enzyme)): involved in, ISO
- Pcsk5 (proprotein convertase subtilisin/kexin type 5): involved in, ISO

Identifier: GO:0032804
Synonyms: down regulation of low-density lipoprotein receptor catabolic process; down-regulation of low-density lipoprotein receptor catabolic process; downregulation of low-density lipoprotein receptor catabolic process; negative regulation of low-density lipoprotein receptor breakdown; negative regulation of low-density lipoprotein receptor catabolic process; negative regulation of low-density lipoprotein receptor catabolism
Parent terms: is a regulation of low-density lipoprotein particle receptor catabolic process; is a negative regulation of protein catabolic process; is a negative regulation of receptor catabolic process
Regulates: negatively regulates low-density lipoprotein particle receptor catabolic process
